# increased sperm number

Organism: Mus musculus
Source: Mouse Genome Informatics, Mammalian Phenotype annotations of single-gene genotypes

increased concentration of spermatozoa in the seminal fluid

Genes whose perturbation gives this phenotype (9):
- Nos2 (nitric oxide synthase 2, inducible): Nos2<tm1Lau>/Nos2<tm1Lau> PMID:12810565
- Rbm44 (RNA binding motif protein 44): Rbm44<tm1.1Zuk>/Rbm44<tm1.1Zuk> PMID:21364893; Rbm44<tm1.1Zuk>/Rbm44<+> PMID:21364893
- Pramel1 (PRAME like 1): Pramel1<em1Liuw>/Pramel1<em1Liuw> PMID:37781892
- Nf1 (neurofibromin 1): Nf1<Mhdadsk9>/Nf1<+> PMID:30571760
- Ido1 (indoleamine 2,3-dioxygenase 1): Ido1<tm1Alm>/Ido1<tm1Alm> PMID:21189261
- Gkap1 (G kinase anchoring protein 1): Gkap1<em1Feis>/Gkap1<em1Feis> PMID:31318116
- Dkkl1 (dickkopf-like 1): Dkkl1<tm1Ducy>/Dkkl1<tm1Ducy> PMID:18818293
- Prl3c1 (prolactin family 3, subfamily c, member 1): Prl3c1<tm1(KOMP)Vlcg>/Prl3c1<tm1(KOMP)Vlcg> PMID:28576872
- Fasl (Fas ligand): Fasl<gld>/Fasl<gld> PMID:18818293

Identifier: MP:0030603
Synonyms: increased sperm count
Parent terms: is a abnormal sperm number
